Organism: Mus musculus
Source: miEAA, GO Annotations indirect mature

microRNAs (48):
mmu-miR-34b-5p, mmu-miR-30e-5p, mmu-miR-466l-5p, mmu-miR-324-3p, mmu-miR-425-5p, mmu-miR-466m-3p, mmu-miR-1952, mmu-miR-362-3p, mmu-miR-1943-5p, mmu-miR-223-3p, mmu-miR-466f-3p, mmu-miR-9-5p, mmu-miR-340-5p, mmu-miR-1b-5p, mmu-miR-19b-3p, mmu-miR-132-3p, mmu-miR-467f, mmu-miR-466a-5p, mmu-miR-511-3p, mmu-miR-136-5p, mmu-miR-22-3p, mmu-miR-297a-5p, mmu-miR-1198-5p, mmu-miR-466d-5p, mmu-miR-466p-5p,
mmu-miR-466i-5p, mmu-miR-669b-5p, mmu-miR-362-5p, mmu-miR-466e-5p, mmu-miR-7b-5p, mmu-miR-543-3p, mmu-miR-758-3p, mmu-miR-181a-5p, mmu-miR-466i-3p, mmu-miR-190a-5p, mmu-miR-466k, mmu-miR-329-3p, mmu-miR-669f-3p, mmu-miR-149-5p, mmu-miR-7a-5p, mmu-miR-1912-3p, mmu-miR-1187, mmu-miR-590-3p, mmu-miR-466o-3p, mmu-miR-301b-3p, mmu-miR-15a-5p, mmu-miR-129-5p, mmu-miR-5101

microRNA set: molecular condensate scaffold activity (GO:0140693)
